Heterochromatin
Homo sapiens, Harmonizome dataset COMPARTMENTS Text-mining Protein Localization Evidence Scores 2025

A compact and highly condensed form of chromatin. (Gene Ontology, GO_0000792)

Link: http://amigo.geneontology.org/amigo/term/GO:0000792
Set type: cellular component
Association: protein-cellular component associations from automated text-mining of biomedical literature
Measurement: association by text-mining

Genes (1000):
H3-5, H3-4, H3-7, CBX5, SUV39H1, CBX3, SETDB1, CBX1, H2AC19, H2AC20, CTCF, H2BC21, DNMT1, EHMT2, H4C7, H2AZ1, TRIM28, DNMT3A, DNMT3B, EZH2, HDAC9, SUV39H2, HDAC1, CENPA, ATRX,
H1-0, TP53, LMNB1, MECP2, PIWIL1, PIWIL4, KDM1A, CDKN2A, ATM, TP53BP1, SIRT2, DAXX, SIRT1, SMARCA4, LBR, FBF1, KAT2B, DICER1, KDM4A, HDAC2, MYC, DNMT3L, POU5F1, KAT2A, H2AX,
UHRF1, GAPDH, HNMT, HDAC3, SMARCA5, SMARCA2, EP300, DOT1L, BRCA1, SOX2, NANOG, KMT5C, SUZ12, ZNF436, KMT5B, ZNF501, ZNF44, ZNF629, ZNF763, MACROH2A1, ZNF569, SETD1A, INS, CTCFL, GLB1,
TET1, KAT5, PCNA, EMD, SETD2, KDM6B, EHMT1, KDM6A, LMNB2, CDPF1, SMARCA1, AGO4, RAD21, KDM4B, BRD4, ASF1A, SIRT6, BANF1, CENPB, RAD51, YY1, AGO1, CHD1, KLF4, KMT5A,
TERF1, CBX2, LMNA, IL6, XRCC6, CHD3, TGFB1, HDAC8, LGALS4, SRCAP, KDM4C, ZKSCAN7, EED, PRKDC, AURKB, RBBP4, CD4, KDM3A, TET2, RCOR1, CHEK2, TERT, TET3, KMT2A, MDFIC,
MDC1, SETD7, ESR1, MPHOSPH8, H1-4, RAD50, COMMD3-BMI1, POLI, AKT1, TNF, RNF2, EGF, CHD4, SMC3, TBP, KDM4D, XRCC5, JARID2, KDM5B, HDAC4, CHEK1, H1-2, GTF3C1, IKZF1, CBX7,
FN1, PARP1, CAMKMT, CTNNB1, BAZ2A, CHAF1A, NCOR1, SMCHD1, WRN, RBBP7, MTOR, CENPC, SRSF1, BAZ1A, CD8A, SMC5, SMARCAD1, H2AZ2, WDR5, AGO3, SIN3A, ZSCAN4, KDM5A, PSIP1, AGO2,
PTPRC, KDM2A, DUX4, DNAH8, E2F1, IL1B, IFNG, RBBP8, SETDB2, SIRT7, HELLS, CD34, KDM5C, CENPS-CORT, KDM2B, RNF8, H2BC1, TFPI, RAD52, IGF2, PIK3CA, SPO11, FBL, ZMPSTE24, HJURP,
STAT3, PRDM9, TDG, PTEN, DROSHA, MDM2, MYOD1, CDK1, PRR14, HDAC11, SERPINA2, TRDMT1, CASP3, NSD1, EZH1, CBX4, LEMD3, SYCP3, CCND1, PDLIM5, RING1, H1-3, NPM1, NIPBL, CDKN2B,
PIK3CG, CLSTN1, SUN1, ZFP57, PRMT5, LRWD1, PIK3CB, CDK2, RNF168, BRCA2, LOC102723407, FOS, NSD2, KDM1B, HIRA, JUN, CHIA, BCL2, RNF20, PRDM2, NFKB1, CCNA2, CREB1, EGFR, H2BC17,
ATF7IP, FOXA1, TASOR, BRD2, H2BC3, IGF1, SUPT16H, EXO1, H2BC26, CDK4, H2BW1, SRY, SUMO1, L3MBTL1, MYB, GATA4, H2BC14, H2BC11, HIF1A, H2BC5, H2BC12L, H2BW2, CREBBP, H2BC9, BDNF,
DDB1, H2BC15, H2BC18, H2BC12, RB1, OXTR, H2BK1, H2BC13, PRMT1, HOXA9, TINF2, WAPL, LIF, KAT7, UBN1, ASF1B, NUP153, POLR2A, HSPA4, PHF8, MORC1, MAT2A, RASSF1, ANXA5, SLCO6A1,
CXCL8, KAT6A, CD44, H1-1, BPTF, BANF2, IL2, MLH1, HSP90AA1, CCNA1, CDYL, ZBTB24, ERBB2, IL10, CBX6, GATA1, MACROH2A2, XRCC4, CBX8, TBL1X, HSP90AB1, H3C13, INCENP, BAZ1B, BRAF,
KMT2C, PAX6, CDK9, PECAM1, SOX9, KAT8, HNRNPU, FXN, H1-5, ASH1L, KIT, HPRT1, FMR1, IL4, SATB1, DPPA3, HDAC6, SMARCC1, UBTF, TRIM24, DEK, CCNL2, SETMAR, IL1A, APP,
KDM3B, REC8, SP100, CETN1, STUB1, GFAP, SSRP1, TOP2A, POTEF, CCL2, FUS, MGMT, REST, MBD1, PIWIL2, THY1, NR3C1, CDC6, ITGAM, RUNX2, SPI1, TAF1, SUN2, EP400, ASH2L,
IDH1, LIN28A, FGF4, TCHP, HP1BP3, MORF4L1, HDAC5, MYCN, CARM1, CDK6, KDM7A, SNAI1, SYNE1, H2AB1, SUPT6H, RUNX1, FOXO1, MYH14, SIRT3, LEMD2, PAX7, NUP98, CABIN1, UBE2I, CGAS,
ZBTB33, ESCO2, PPARG, XRCC1, HMGA2, NES, CXCL1, MAPK3, PML, H1-6, GLYATL1, ESRRB, SETD1B, FOXA2, TOPBP1, BMP4, CTBP1, CD19, SMC1A, JAG2, CDT1, GATA3, RBL2, SMYD3, CSF2,
FGF10, CENPT, PAX3, SRSF2, FGF5, GADD45A, SRC, CDKN3, ASPH, DNTT, BUB1, TAF3, FGF8, FGF13, SENP7, EGR1, SMARCB1, RBFOX3, ASCL1, GATA6, BRDT, MORC2, SHH, CDCA7, ZPR1,
FGF7, STAT1, CHD7, FOXO3, BIRC5, KDM4E, BARD1, DPEP2, RBBP5, SMYD2, ERCC1, FOXP3, PRDM14, CHAF1B, USF1, ESCO1, CCNB1, BBOX1, ZNF274, HDAC10, PMEPA1, DMAP1, ARID1A, SGO1, MAPT,
PLK1, PCGF2, MYOG, NUCB1, PSMD5, TBL1XR1, AEBP2, SALL4, TARDBP, FGF9, LARP1, BRD3, ZNF10, CEBPA, MSL3, PAICS, LIG4, METTL3, TMPO, PRDM1, FGF17, ZEB1, PDGFRA, SLBP, RUNX3,
LEP, PHRF1, GSK3B, CETN3, UHRF2, SYNE2, RAG2, ALPL, PGR, RAD9A, PHC3, MMP9, FGF20, SNRPN, CRYBG1, FGF3, CENPI, MUS81, SIRT4, FGF16, DPPA2, TRIM17, CDY2A, SYCP1, FGF18,
FGF6, DBF4, PPARGC1A, JAK2, DGCR8, DDB2, HCFC1, SAFB, FGF22, LOX, NOTCH1, ETS1, H1-10, CUL4A, TOP1, IDH2, GTF2B, DAND5, OLIG2, RELA, DNA2, TRAT1, BCL2L1, CDC45, SLC25A37,
ABL1, KDM5D, CDX2, XPA, RYBP, USP7, BGLAP, RBPJ, COL1A1, HNRNPA1, CDY1, TDRD9, CDY2B, ENG, SOX17, CXCR4, PRDM16, SCML2, TMC6, NRDE2, CDKN1B, SDHC, MECOM, DHFR, SMC6,
NF1, CD274, HASPIN, RARA, EBF1, ZBTB7B, CDAN1, BAHD1, SERPINA6, PAX5, TBX3, NGF, HRAS, NEUROD1, IFNB1, STAT5B, TLR4, CCNT1, MLLT3, ATRIP, SALL1, RAG1, TRIM66, BCL6, CKAP2,
YTHDC1, OGG1, KMT2D, PRMT6, PHF1, ING1, TERF2, ADCY10, BAX, H3-3B, UTY, DPPA4, ACTL6A, PDS5A, EPCAM, GFER, BMP2, SIRT5, DPY30, NSMCE2, AIF1, ZNF382, CENPH, EOMES, ING3,
PROM1, CSF1, NCAPD3, BEND3, MEF2C, IFNA1, SMAD3, MTA1, PPP1R12C, OTX2, TWIST1, STAT5A, KLF1, CEBPB, ZFX, LOC124905743, FANCM, PARP2, SNAI2, CCND2, H1-7, DLK1, AICDA, SET, PADI4,
RBM8A, ALPG, FEN1, HORMAD1, FANCD2, HNRNPK, APOE, CDKN1C, CXXC1, HNRNPC, UIMC1, GATA2, HNRNPA2B1, SMARCC2, MMP3, MMP10, ERVW-1, IL13, NHEJ1, FCGR3B, KITLG, APEX1, VCL, HMGN1, KAT6B,
CLOCK, ZFP42, PGK1, E2F4, SUPT5H, EWSR1, ALPP, NDC80, NRAS, PIAS1, BUB1B, MAF, NSD3, CDC7, SETX, HAT1, DNASE1, RPS6KA5, RNF40, MTF2, HMGN5, CD302, NEUROG2, TOP2B, PCGF1,
PIK3C3, GCG, CHD8, NT5E, CETN2, SGO2, FOXG1, RUVBL2, IL3, CD28, HOXA7, IL7, SMAD2, SMAD4, SERPINE1, SAP30, PPHLN1, CYCS, E2F6, PAXIP1, B2M, H1-8, H3Y2, TRRAP, NCAM1,
CXCL12, CPSF6, JMJD1C, CTRL, CUL4B, CDYL2, HMGA1, LEF1, ANP32E, AURKA, HIC1, CCR5, CXCL10, BDP1, DLX5, RPS6KB1, STAG2, RTEL1, WT1, RBM15, ITGAX, ERCC3, FTO, MAEL, WIZ,
PLD6, MYF5, TCEA1, HBB, IRF4, TPR, WDHD1, PPM1D, IFI16, TMPRSS11D, KCNQ1, GATAD2A, MSH6, SRF, SMU1, NCAPG2, YAP1, NUP93, DDX4, RANBP2, PYDC1, ESPL1, MLLT1, MAU2, REL,
SFRP1, ADNP, ICAM1, MEIS1, POU3F2, XPO1, SENP3, NR4A1AS, H2AC4, CDH2, TAL1, MSH2, JMJD6, SMC4, RNF4, ZBTB16, CDCA8, PMCH, FOXD3, BCR, XRN2, BMAL1, HDGFL2, TFAP2A, LEO1,
FOXM1, RUVBL1, SOX1, RSF1, NCOR2, SLC2A1, SLX4, CDK7, GAD1, RAB6C, TMEM201, CD68, PBRM1, ZNF143, NUP107, PIAS4, IGF1R, MLLT10, TICRR, ZMYND11, PARG, LMO2, PHF2, NONO, WEE1,
ADIPOQ, FLT3, INO80C, MCM3, KDR, ITGB1, ISL1, NOG, ACE, YEATS4, COIL, INSRR, EEF1A1, BRIP1, RARB, CDC25A, HNRNPDL, IGF2R, DKC1, ZNF445, MMP2, CCL5, ERLN, METTL14, HOXA5,
DAZ1, SPOP, TFAP2C, TSPY10, GFI1, SOX10, ORC5, ISYNA1, TRIM33, SCAI, CDK8, SNCA, TBX5, PTGS2, CALM3, CENPE, CASP8, POMC, MTREX, MCL1, CHML, CD38, NFKBIA, GPT, PEG3,
ALKBH1, RECQL4, NASP, HDLBP, CRY2, CDA, ZNF587, PHF19, PDS5B, CTLA4, MSL2, MSLN, FBP1, ZEB2, RAD18, MSH4, MTA2, ADAR, NFYA, ATF3, MYH6, MAD2L2, IL5, RASGRF1, WNT3A,
MEI4, DDX5, GSTP1, FUT4, SMC1B, VTN, KMT2B, NPM2, STAG3, IRF3, MIS18BP1, BLM, TIMP1, CTC1, PIAS2, CDCA2, KLF5, TBX1, TTF1, KLF2, HORMAD2, SLC1A5, ORC3, SATB2, ERV3-1,
POLE3, PAX9, SIX5, DKK1, ZFY, MCM4, PDZD11, MAP2K1, IRF1, EGLN2, EXOSC10, CALML3, TBX21, RAD17, CALML5, AHCY, KMT2E, ATXN7, RPL32, ERVFRD-1, CALML6, CALML4, CENPF, MRC1, UTF1,
EPRS1, CTBP2, MEN1, DHX9, TCEA2, RCC1, KDM4F, CD24, FOXO4, TCEA3, CENPN, SUMO4, RHOA, E2F2, MSX1, LHX2, WDR82, ZMYND8, AHCTF1, E2F3, CCL3, ZBED1, CNOT1, RELB, TWSG1,
PRKACB, MSH3, IL15, MTHFR, FGFR2, STRA8, ATAD2, IKZF3, CASP9, ST3GAL4, SMYD5, PDGFRB, SP3, PPARA, PRKACG, SP7, NUP62, DMRT1, UBE3A, DAZL, CDC20, MMP11, PCGF6, FOSL1, TLR2
